Opioid receptor (OPR)
Therapeutic Target Database, successful target

Synonyms: Opioid receptor

Drugs by highest clinical status
Approved: Oxymorphone (modulator); Ketobemidone (modulator); Nalmefene (antagonist); Methadone (agonist); Dextropropoxyphene (agonist); Sufentanil (antagonist); Naltrexone (antagonist); Tilidine (modulator); Pentazocine (antagonist); Levorphanol (agonist)
Phase 4: Dihydrocodeine (modulator)
Phase 3: ALO-02 (modulator); Bupropion+naltrexone (antagonist); AMG 386 (agonist)
Phase 2: NP-2 (antagonist); OCFENTANIL (modulator); AeroLEF (agonist); Oxytrex (modulator); S-297995 (antagonist); AZD-7268 (modulator); JKB-122 (modulator); Odelepran (antagonist); CNSB-001 (agonist)
Phase 1: SYN-1001 (agonist); PTI-202 (modulator)
Discontinued in Phase 3: Propiram fumarate (modulator)
Discontinued in Phase 2: PTI-701 (modulator); Ultramorph (agonist); CereCRIB (modulator); OxycoDex (modulator)
Discontinued in Phase 1: BL-1827 (agonist)
Preclinical: CB-01-16 (antagonist)
Terminated: OX-23; Org-30035 (modulator); EK-399 (modulator); APF-580 (modulator)
Investigative: BRIFENTANIL (modulator); Cyprodine (antagonist)
